# cfa-miR-8807

Organism: Canis lupus familiaris
Source: miRDB v6.0
Method: targets predicted by MirTarget, scored from 50 to 100; a score above 80 is most likely real

Predicted targets, score 80 to 90 (53):
CNGA4, ASF1A, ROBO2, EXOC6B, RSBN1, PPP3R1, PTPRR, BICC1, LRP1B, NAA35, CDH12, ARHGAP36, CALM1, PDCD6, PPIL2, CASP7, ACTR1B, BMERB1, WDR88, XCR1, SPRY4, TOMM70, NEO1, C28H10orf71, KRT10,
CPLX3, HERC3, PLXNA4, CSF2RB, UPK1B, PTCD2, LRP1, ZBTB8B, MIER2, LRTM2, PPM1D, PURA, CARMIL3, ZNRF3, SGCD, HOXD8, PDE3B, MAPRE3, GFRA2, GATB, NFIC, MID2, ATXN1L, GRPEL1, GPBP1L1,
ANKRD28, CYP26B1, CRNKL1

Predicted targets, score 90 to 100 (24):
- SAP30L (SAP30 like)
- GPATCH2 (G-patch domain containing 2)
- SEMA6A (semaphorin 6A)
- OPTC (opticin)
- KCNJ15 (potassium inwardly rectifying channel subfamily J member 15)
- SOWAHC (sosondowah ankyrin repeat domain family member C)
- TMEM65 (transmembrane protein 65)
- CYP2S1 (cytochrome P450 family 2 subfamily S member 1)
- PHACTR2 (phosphatase and actin regulator 2)
- ATP1B4 (ATPase Na+/K+ transporting family member beta 4)
- LRRTM2 (leucine rich repeat transmembrane neuronal 2)
- SIM1 (SIM bHLH transcription factor 1)
- TXLNB (taxilin beta)
- TMEM245 (transmembrane protein 245)
- NEPN (nephrocan)
- KLF12 (KLF transcription factor 12)
- IRAG1 (inositol 1,4,5-triphosphate receptor associated 1)
- PTPRG (protein tyrosine phosphatase receptor type G)
- SYCE2 (synaptonemal complex central element protein 2)
- OR5AC26 (olfactory receptor family 5 subfamily AC member 26)
- TSR2 (TSR2 ribosome maturation factor)
- ADAT1 (adenosine deaminase tRNA specific 1)
- IL5 (interleukin 5)
- RSL24D1 (ribosomal L24 domain containing 1)

Transcript models since retired from RefSeq, score 80 or more (106):
- XM_003433287
- XM_005617199
- XM_005617273
- XM_005617274
- XM_005617325
- XM_005617868
- XM_005617871
- XM_005618223
- XM_005620339
- XM_005620340
- XM_005620341
- XM_005620443
- XM_005620444
- XM_005621073
- XM_005621075
- XM_005625909
- XM_005627663
- XM_005627910
- XM_005627911
- XM_005627912
- XM_005628844
- XM_005630235
- XM_005630572
- XM_005631555
- XM_005632822
- XM_005632824
- XM_005633310
- XM_005633311
- XM_005633591
- XM_005635181
- XM_005635182
- XM_005635892
- XM_005636401
- XM_005637480
- XM_005637481
- XM_005638758
- XM_005639522
- XM_005640751
- XM_014106336
- XM_014106337
- XM_014106642
- XM_014106646
- XM_014106823
- XM_014107593
- XM_014107924
- XM_014108042
- XM_014108578
- XM_014108579
- XM_014108636
- XM_014109021
- XM_014109342
- XM_014109733
- XM_014109734
- XM_014109735
- XM_014109736
- XM_014109821
- XM_014109826
- XM_014109832
- XM_014110125
- XM_014110884
- XM_014110892
- XM_014110893
- XM_014110898
- XM_014111355
- XM_014111761
- XM_014111762
- XM_014111763
- XM_014111764
- XM_014111994
- XM_014112812
- XM_014112814
- XM_014113156
- XM_014113157
- XM_014113158
- XM_014113428
- XM_014114000
- XM_014114230
- XM_014114991
- XM_014115135
- XM_014115232
- XM_014116018
- XM_014116019
- XM_014117229
- XM_014117281
- XM_014117552
- XM_014118980
- XM_014119513
- XM_014121374
- XM_014121516
- XM_014121861
- XM_014121960
- XM_014122004
- XM_014122005
- XM_014122018
- XM_014122566
- XM_014122567
- XM_014122749
- XM_532128
- XM_538284
- XM_538505
- XM_538906
- XM_543899
- XM_544432
- XM_546969
- XM_848200
- XM_859534
